Organism: Mus musculus
Source: Gene Ontology annotations
Aspect: cellular component
Evidence codes: IBA biological aspect of ancestor; IDA direct assay; IEA electronic annotation; ISO sequence orthology; ISS sequence or structural similarity

Genes annotated directly (14):
- Yipf5 (Yip1 domain family, member 5): located in, IDA PMID:11489904; IEA
- Sec23a (SEC23 homolog A, COPII coat complex component): located in, IDA PMID:21187406
- Golga2 (golgin A2): located in, ISO
- Ecpas (Ecm29 proteasome adaptor and scaffold): located in, IEA; ISO
- Stx17 (syntaxin 17): located in, ISS; ISO; IEA
- Klhl12 (kelch-like 12): is active in, IBA | located in, ISS; IEA; ISO
- Sec31a (SEC31 homolog A, COPII coat complex component): located in, IDA PMID:24239381; ISO; ISS; IEA
- Yipf6 (Yip1 domain family, member 6): located in, IDA PMID:22802641
- Surf4 (surfeit gene 4): is active in, IEA; ISO
- Lman1 (lectin, mannose-binding, 1): is active in, IBA | located in, IDA PMID:19966784
- Sec24b (SEC24 homolog B, COPII coat complex component): located in, ISO PMID:23580231
- App (amyloid beta precursor protein): located in, IDA PMID:19966784
- Pcsk9 (proprotein convertase subtilisin/kexin type 9): located in, IDA PMID:23580231
- Vangl2 (VANGL planar cell polarity 2): located in, IDA PMID:19966784

Genes annotated directly: is active in, IBA (22):
- Tmed5 (transmembrane p24 trafficking protein 5)
- Yif1b (Yip1 interacting factor homolog B (S. cerevisiae))
- Cnih4 (cornichon family AMPA receptor auxiliary protein 4)
- Ergic1 (endoplasmic reticulum-golgi intermediate compartment 1)
- Lman1l (lectin, mannose-binding 1 like)
- Tmed2 (transmembrane p24 trafficking protein 2)
- Tmed9 (transmembrane p24 trafficking protein 9)
- Tmed11 (transmembrane p24 trafficking protein 11)
- Tmed6 (transmembrane p24 trafficking protein 6)
- Tmed3 (transmembrane p24 trafficking protein 3)
- Lman2l (lectin, mannose-binding 2-like)
- Tmed1 (transmembrane p24 trafficking protein 1)
- Ergic3 (ERGIC and golgi 3)
- Tmed7 (transmembrane p24 trafficking protein 7)
- Sec23ip (Sec23 interacting protein)
- Yif1a (Yip1 interacting factor homolog A (S. cerevisiae))
- Tmed10 (transmembrane p24 trafficking protein 10)
- Ddhd2 (DDHD domain containing 2)
- Ergic2 (ERGIC and golgi 2)
- Tmed4 (transmembrane p24 trafficking protein 4)
- Tex261 (testis expressed gene 261)
- Lman2 (lectin, mannose-binding 2)

Further genes annotated to more specific terms (23):
- Cideb (cell death-inducing DNA fragmentation factor, alpha subunit-like effector B)
- Gosr2 (golgi SNAP receptor complex member 2)
- Pdcd6 (programmed cell death 6)
- Pef1 (penta-EF hand domain containing 1)
- Sar1a (secretion associated Ras related GTPase 1A)
- Sar1b (secretion associated Ras related GTPase 1B)
- Scap (SREBF chaperone)
- Sec13 (SEC13 homolog, nuclear pore and COPII coat complex component)
- Sec16a (SEC16 homolog A, endoplasmic reticulum export factor)
- Sec16b (SEC16 homolog B, endoplasmic reticulum export factor)
- Sec22b (SEC22 homolog B, vesicle trafficking protein)
- Sec23b (SEC23 homolog B, COPII coat complex component)
- Sec24a (SEC24 homolog A, COPII coat complex component)
- Sec24c (SEC24 homolog C, COPII coat complex component)
- Sec24d (SEC24 homolog D, COPII coat complex component)
- Sec31b (SEC31 homolog B, COPII coat complex component)
- Slc30a5 (solute carrier family 30 (zinc transporter), member 5)
- Srebf1 (sterol regulatory element binding transcription factor 1)
- Srebf2 (sterol regulatory element binding factor 2)
- Uso1 (USO1 vesicle docking factor)
- Vma21 (VMA21 vacuolar H+-ATPase homolog (S. cerevisiae))
- Vti1a
- Vti1b

GO term: COPII-coated ER to Golgi transport vesicle
A vesicle with a coat formed of the COPII coat complex proteins. The COPII coat complex is formed by the Sec23p/Sec24p and the Sec13p/Sec31p heterodimers. COPII-associated vesicles transport proteins from the rough endoplasmic reticulum to the Golgi apparatus (anterograde transport).
Identifier: GO:0030134
Synonyms: COPII-associated ER to Golgi transport vesicle; COPII-associated vesicle; COPII-coated vesicle
Parent terms: is a coated vesicle
Child terms with annotated genes: ER to Golgi transport vesicle membrane (30)
